Organism: Rattus norvegicus
Source: Gene Ontology annotations
Aspect: biological process
Evidence codes: IBA biological aspect of ancestor; IEA electronic annotation; ISO sequence orthology

Genes annotated directly (3):
- Cd27 (CD27 molecule): involved in, ISO
- Ebag9 (estrogen receptor binding site associated antigen 9): acts upstream of or within, ISO
- Cd70 (Cd70 molecule): involved in, IBA; IEA; ISO

GO term: adaptive immune memory response involving T cells and B cells
An immune response mediated by reactivated memory T cells and B cells and directed against a previously encountered antigen, being quicker and quantitatively better compared with the primary response.
Identifier: GO:0090717
Parent terms: is a adaptive immune response based on somatic recombination of immune receptors built from immunoglobulin superfamily domains; is a adaptive immune memory response
